Organism: Danio rerio
Source: Gene Ontology annotations
Aspect: biological process
Evidence codes: IBA biological aspect of ancestor; IEA electronic annotation

Genes annotated directly (1):
- ggps1 (geranylgeranyl diphosphate synthase 1): involved in, IEA; IBA

Genes annotated directly: involved in, IEA (6):
hmgcs1, hmgcra, crppa, hmgcrb, mvda, idi1

Further genes annotated to more specific terms (3):
- rpe65a (retinoid isomerohydrolase RPE65 a)
- rpe65b (retinoid isomerohydrolase RPE65 b)
- rpe65c (retinoid isomerohydrolase RPE65 c)

GO term: isoprenoid biosynthetic process
The chemical reactions and pathways resulting in the formation of an isoprenoid compound, isoprene (2-methylbuta-1,3-diene) or compounds containing or derived from linked isoprene (3-methyl-2-butenylene) residues.
Identifier: GO:0008299
Synonyms: isoprenoid anabolism; isoprenoid biosynthesis; isoprenoid formation; isoprenoid synthesis
Parent terms: is a isoprenoid metabolic process; is a lipid biosynthetic process
Child terms with annotated genes: isopentenyl diphosphate biosynthetic process (2); terpenoid biosynthetic process (3)
